Organism: Homo sapiens
Source: Probes & Drugs

Targets (57):
- HTR1D (5-hydroxytryptamine receptor 1D): biochemical pActivity 6.0
- HTR4 (5-hydroxytryptamine receptor 4): biochemical pActivity 6.0
- CACNA1B (calcium voltage-gated channel subunit alpha1 B): biochemical pActivity 6.0
- CHRM1 (cholinergic receptor muscarinic 1): biochemical pActivity 6.0
- KCNJ1 (potassium inwardly rectifying channel subfamily J member 1): biochemical pActivity 6.0
- ADORA1 (adenosine A1 receptor): biochemical pActivity 6.0
- PRKCA (protein kinase C alpha): biochemical pActivity 6.0
- GLRA1 (glycine receptor alpha 1): biochemical pActivity 6.0
- HTR6 (5-hydroxytryptamine receptor 6): biochemical pActivity 6.0
- BLM (BLM RecQ like helicase): biochemical pActivity 5.9
- DRD1 (dopamine receptor D1): biochemical pActivity 6.0
- GABRA1 (gamma-aminobutyric acid type A receptor subunit alpha1): biochemical pActivity 6.0
- CCKBR (cholecystokinin B receptor): biochemical pActivity 6.0
- ADRA1B (adrenoceptor alpha 1B): biochemical pActivity 6.0
- PMP22 (peripheral myelin protein 22): biochemical pActivity 4.07
- TACR1 (tachykinin receptor 1): biochemical pActivity 6.0
- TACR2 (tachykinin receptor 2): biochemical pActivity 6.0
- ADRB1 (adrenoceptor beta 1): biochemical pActivity 6.0
- OPRK1 (opioid receptor kappa 1): biochemical pActivity 6.0
- NT5E (5'-nucleotidase ecto): biochemical pActivity 6.0
- CHRM2 (cholinergic receptor muscarinic 2): biochemical pActivity 5.85
- OPRM1 (opioid receptor mu 1): biochemical pActivity 6.0
- SIGMAR1 (sigma receptor chaperone 1): biochemical pActivity 6.0
- SST (somatostatin): biochemical pActivity 6.0
- TACR3 (tachykinin receptor 3): biochemical pActivity 6.0
- ADRA1A (adrenoceptor alpha 1A): biochemical pActivity 5.42
- ADRA2A (adrenoceptor alpha 2A): biochemical pActivity 5.53
- SLC6A4 (solute carrier family 6 member 4): biochemical pActivity 7.58
- HTR2A (5-hydroxytryptamine receptor 2A): biochemical pActivity 6.0
- OR8B8 (olfactory receptor family 8 subfamily B member 8): biochemical pActivity 6.0
- GRIA3 (glutamate ionotropic receptor AMPA type subunit 3): biochemical pActivity 6.0
- CHRNA1 (cholinergic receptor nicotinic alpha 1 subunit): biochemical pActivity 6.0
- ADORA2B (adenosine A2b receptor): biochemical pActivity 6.0
- ADCY3 (adenylate cyclase 3): biochemical pActivity 6.0
- HTR1A (5-hydroxytryptamine receptor 1A): biochemical pActivity 6.0
- KCNH8 (potassium voltage-gated channel subfamily H member 8): biochemical pActivity 6.0
- GRIK1 (glutamate ionotropic receptor kainate type subunit 1): biochemical pActivity 6.0
- SCN1A (sodium voltage-gated channel alpha subunit 1): biochemical pActivity 6.0
- LMNA (lamin A/C): biochemical pActivity 4.45
- HRH1 (histamine receptor H1): biochemical pActivity 5.63
- ADRB2 (adrenoceptor beta 2): biochemical pActivity 6.0
- HRH2 (histamine receptor H2): biochemical pActivity 6.0
- HTR1B (5-hydroxytryptamine receptor 1B): biochemical pActivity 6.0
- SLC6A3 (solute carrier family 6 member 3): biochemical pActivity 5.9
- GRIN1 (glutamate ionotropic receptor NMDA type subunit 1): biochemical pActivity 6.0
- HTR7 (5-hydroxytryptamine receptor 7): biochemical pActivity 6.0
- NPY1R (neuropeptide Y receptor Y1): biochemical pActivity 6.0
- OPRD1 (opioid receptor delta 1): biochemical pActivity 6.0
- MTNR1A (melatonin receptor 1A): biochemical pActivity 6.0
- HTR2C (5-hydroxytryptamine receptor 2C): biochemical pActivity 6.02
- DRD2 (dopamine receptor D2): biochemical pActivity 6.0
- HTR3A (5-hydroxytryptamine receptor 3A): biochemical pActivity 6.0
- INPPL1 (inositol polyphosphate phosphatase like 1): biochemical pActivity 6.0
- SCN2A (sodium voltage-gated channel alpha subunit 2): biochemical pActivity 6.0
- SLC6A2 (solute carrier family 6 member 2): biochemical pActivity 8.5
- ADRA2B (adrenoceptor alpha 2B): biochemical pActivity 6.0
- NOS1 (nitric oxide synthase 1): biochemical pActivity 6.0

Compound: Tomoxetine
